RPL27A (Homo sapiens): relations recorded in curated interaction databases

RPL27A interacts with AAR2 (BioGRID) [PMID 28515276]; ABCC6 (BioGRID) [PMID 29704455]; ABCF1 (BioGRID) [PMID 22863883]; ACACA (IntAct/BioGRID) [PMID 30021884]; ACE2 (BioGRID) [PMID 36057605]; ADARB1 (BioGRID) [PMID 33961781]; AGO1 (IntAct) [PMID 17932509]; AGO2 (IntAct/BioGRID) [PMID 17932509, 19167051]; AGO4 (IntAct/BioGRID) [PMID 19167051]; AGR2 (BioGRID) [PMID 30575818]; AIMP1 (BioGRID) [PMID 22863883]; AIMP2 (BioGRID) [PMID 22863883]; AR (BioGRID) [PMID 32814769]; ARIH2 (BioGRID) [PMID 31253590]; ATG13 (BioGRID) [PMID 35271311]; AURKB (BioGRID) [PMID 31586073]; BAP1 (BioGRID) [PMID 35446349]; BBX (BioGRID) [PMID 33961781]; BIRC3 (BioGRID) [PMID 30948266]; BLM (BioGRID) [PMID 33961781]; BMP4 (BioGRID) [PMID 27684187]; BRCA1 (BioGRID) [PMID 26831064]; BRD4 (BioGRID) [PMID 31239290]; BTF3 (BioGRID) [PMID 33644029]; BTRC (BioGRID) [PMID 36199071, 37689310].
RPL27A interacts with C1QBP (BioGRID) [PMID 32877691]; CAND1 (IntAct/BioGRID) [PMID 21145461, 30021884]; CAPRIN1 (BioGRID) [PMID 35271311]; CAPZB (BioGRID) [PMID 35271311]; CCAR2 (BioGRID) [PMID 22863883]; CCAT1 (BioGRID) [PMID 34431227]; CCNF (BioGRID) [PMID 33729478, 36114006]; CD81 (BioGRID) [PMID 23463506]; CDK2 (BioGRID) [PMID 21319273]; CDK5RAP2 (IntAct) [PMID 35709258]; CDK9 (BioGRID) [PMID 26209609, 27684187]; CDKN1B (IntAct/BioGRID) [PMID 30021884]; CEP135 (IntAct) [PMID 35709258]; CEP63 (IntAct) [PMID 35709258]; CFTR (IntAct) [PMID 29924966, 36012204]; CHD3 (BioGRID) [PMID 28977666]; CHD4 (BioGRID) [PMID 28977666]; CHMP4B (BioGRID) [PMID 31586073]; CHMP4C (BioGRID) [PMID 31586073]; CIT (BioGRID) [PMID 31586073]; COP1 (BioGRID) [PMID 37689310]; COPS5 (IntAct/BioGRID) [PMID 21145461]; CSNK2A1 (BioGRID) [PMID 35271311]; CSNK2A2 (BioGRID) [PMID 35271311]; CTBP1 (IntAct) [PMID 31041561].
RPL27A interacts with CTCF (BioGRID) [PMID 35271311]; CUL1 (IntAct/BioGRID) [PMID 21145461]; CUL2 (IntAct/BioGRID) [PMID 21145461]; CUL3 (BioGRID) [PMID 35563538]; CUL4B (IntAct/BioGRID) [PMID 21145461]; CUL5 (IntAct/BioGRID) [PMID 21145461]; CUL7 (BioGRID) [PMID 24711643]; CYLD (BioGRID) [PMID 27591049]; DARS1 (BioGRID) [PMID 22863883]; DCAF1 (BioGRID) [PMID 33961781]; DDA1 (BioGRID) [PMID 37689310]; DDRGK1 (BioGRID) [PMID 32807901]; DDX21 (BioGRID) [PMID 33961781, 35271311]; DDX24 (BioGRID) [PMID 33961781]; DDX31 (BioGRID) [PMID 33961781]; DDX6 (IntAct/BioGRID) [PMID 26184334, 35271311]; DET1 (BioGRID) [PMID 37689310]; DHX36 (BioGRID) [PMID 33961781]; DHX57 (BioGRID) [PMID 33961781]; DHX9 (BioGRID) [PMID 22863883]; DICER1 (BioGRID) [PMID 33961781]; DNAJC2 (BioGRID) [PMID 35271311]; DRG1 (BioGRID) [PMID 35271311]; DTX2 (BioGRID) [PMID 35198878]; DUSP22 (IntAct/BioGRID) [PMID 27880917].
RPL27A interacts with DUX4 (IntAct/BioGRID) [PMID 26816005]; DVL2 (BioGRID) [PMID 34299191]; DYRK2 (IntAct/BioGRID) [PMID 32707033]; E2F1 (IntAct) [PMID 34591642]; EBNA1BP2 (IntAct/BioGRID) [PMID 26186194, 28514442, 33961781]; EED (BioGRID) [PMID 24457600]; EEF1E1 (BioGRID) [PMID 22863883]; EFTUD2 (BioGRID) [PMID 28515276]; EIF2S1 (BioGRID) [PMID 22863883]; EIF2S3 (BioGRID) [PMID 35271311]; EIF3B (BioGRID) [PMID 35271311]; EIF3E (IntAct/BioGRID) [PMID 26496610]; EIF4A3 (BioGRID) [PMID 23084401]; EIF5 (BioGRID) [PMID 35271311]; EMC9 (BioGRID) [PMID 35271311]; EME1 (BioGRID) [PMID 33961781]; EML5 (IntAct/BioGRID) [PMID 30021884]; ENY2 (BioGRID) [PMID 35271311]; EPHA1 (IntAct/BioGRID) [PMID 35384245]; ESR1 (IntAct/BioGRID) [PMID 21182205]; EXOSC1 (IntAct/BioGRID) [PMID 26496610]; EZH2 (BioGRID) [PMID 36517590]; FAM90A1 (IntAct) [PMID 35016035]; FAU (IntAct/BioGRID) [PMID 22939629, 25901680, 29143818]; FBP1 (BioGRID) [PMID 32041737].
RPL27A interacts with FBXW7 (BioGRID) [PMID 33658012]; FGF11 (BioGRID) [PMID 28027390]; FN1 (IntAct/BioGRID) [PMID 19738201]; FNTB (BioGRID) [PMID 33961781]; FOLR1 (BioGRID) [PMID 34185411]; FSCN1 (BioGRID) [PMID 31298480]; FTSJ3 (BioGRID) [PMID 33961781]; FUS (IntAct) [PMID 27460707]; FZR1 (BioGRID) [PMID 33306668]; G3BP1 (BioGRID) [PMID 35271311]; G3BP2 (BioGRID) [PMID 35271311]; GABRA1 (BioGRID) [PMID 36030824]; GADD45GIP1 (BioGRID) [PMID 33961781]; GNB2 (BioGRID) [PMID 37689310]; GNL3L (BioGRID) [PMID 33961781]; GPC1 (BioGRID) [PMID 27576135]; GRB2 (IntAct) [PMID 12577067]; GRWD1 (BioGRID) [PMID 29991511]; GSPT1 (BioGRID) [PMID 35271311]; GTF2F2 (IntAct/BioGRID) [PMID 20195357]; GTF3C1 (BioGRID) [PMID 33961781]; GTF3C2 (BioGRID) [PMID 33961781]; GZF1 (BioGRID) [PMID 33961781]; H3C1 (BioGRID) [PMID 26527279]; H3C10 (BioGRID) [PMID 26527279].
RPL27A interacts with H3C11 (BioGRID) [PMID 26527279]; H3C12 (BioGRID) [PMID 26527279]; H3C2 (BioGRID) [PMID 26527279]; H3C3 (BioGRID) [PMID 26527279]; H3C4 (BioGRID) [PMID 26527279]; H3C6 (BioGRID) [PMID 26527279]; H3C7 (BioGRID) [PMID 26527279]; H3C8 (BioGRID) [PMID 26527279]; H4C1 (BioGRID) [PMID 30804502]; H4C11 (BioGRID) [PMID 30804502]; H4C12 (BioGRID) [PMID 30804502]; H4C13 (BioGRID) [PMID 30804502]; H4C14 (BioGRID) [PMID 30804502]; H4C15 (BioGRID) [PMID 30804502]; H4C16 (BioGRID) [PMID 30804502]; H4C2 (BioGRID) [PMID 30804502]; H4C3 (BioGRID) [PMID 30804502]; H4C4 (BioGRID) [PMID 30804502]; H4C5 (BioGRID) [PMID 30804502]; H4C6 (BioGRID) [PMID 30804502]; H4C8 (BioGRID) [PMID 30804502]; H4C9 (BioGRID) [PMID 30804502]; HDAC6 (BioGRID) [PMID 35676659]; HEXIM1 (BioGRID) [PMID 29845934]; HMGB1 (IntAct/BioGRID) [PMID 29721183].
RPL27A interacts with HMGB2 (BioGRID) [PMID 35271311]; HNF1B (BioGRID) [PMID 27684187]; HNRNPA1 (BioGRID) [PMID 22863883]; HNRNPA2B1 (BioGRID) [PMID 22863883]; HNRNPH1 (BioGRID) [PMID 26760575]; HNRNPU (IntAct/BioGRID) [PMID 26496610]; HSPA1A (BioGRID) [PMID 32687490]; HSPA1B (BioGRID) [PMID 32687490]; HSPA7 (BioGRID) [PMID 32687490]; HSPA8 (BioGRID) [PMID 32687490]; HUWE1 (BioGRID) [PMID 25147182]; ICAM1 (BioGRID) [PMID 23463506]; IGF2BP1 (BioGRID) [PMID 35271311]; IGSF8 (BioGRID) [PMID 23463506]; ILF3 (BioGRID) [PMID 35271311]; INO80B (BioGRID) [PMID 28561026]; INS (BioGRID) [PMID 32457219]; IPO5 (BioGRID) [PMID 33961781]; ISG15 (BioGRID) [PMID 16009940]; ITFG1 (BioGRID) [PMID 25437307]; ITGA4 (BioGRID) [PMID 22623428]; JUN (IntAct) [PMID 25609649]; KATNB1 (BioGRID) [PMID 37689310]; KIF14 (BioGRID) [PMID 31586073]; KIF20A (BioGRID) [PMID 31586073].
RPL27A interacts with KIF23 (BioGRID) [PMID 31586073]; KIF2A (BioGRID) [PMID 33961781]; KIN (BioGRID) [PMID 24140279]; KLF4 (IntAct/BioGRID) [PMID 35140242]; KRAS (BioGRID) [PMID 27684187]; L1TD1 (IntAct) [PMID 25702638]; LARP7 (BioGRID) [PMID 29845934]; LIN28A (IntAct) [PMID 34816099]; LOXL2 (BioGRID) [PMID 31409639]; LRRK2 (IntAct) [PMID 31046837]; LUZP4 (BioGRID) [PMID 25662211]; MAGEB2 (BioGRID) [PMID 33961781]; MAGOH (BioGRID) [PMID 23084401]; MALSU1 (BioGRID) [PMID 33961781]; MAP3K14 (IntAct) [PMID 14743216]; MAPT (IntAct) [PMID 26269332, 35063084]; MARS1 (BioGRID) [PMID 22863883]; MAX (BIND) [PMID 12808131]; MCM2 (BioGRID) [PMID 25963833]; MDM2 (IntAct) [PMID 20195357]; MEPCE (BioGRID) [PMID 29845934]; METAP2 (BioGRID) [PMID 35271311]; MICALL2 (BioGRID) [PMID 36307841]; MRPL1 (BioGRID) [PMID 33961781]; MRPL11 (BioGRID) [PMID 33961781].
RPL27A interacts with MRPL13 (BioGRID) [PMID 33961781]; MRPL16 (BioGRID) [PMID 33961781]; MRPL18 (BioGRID) [PMID 33961781]; MRPL2 (BioGRID) [PMID 33961781]; MRPL20 (BioGRID) [PMID 33961781]; MRPL22 (BioGRID) [PMID 33961781]; MRPL24 (BioGRID) [PMID 33961781]; MRPL28 (BioGRID) [PMID 33961781]; MRPL30 (BioGRID) [PMID 33961781]; MRPL32 (BioGRID) [PMID 33961781]; MRPL38 (BioGRID) [PMID 33961781]; MRPL39 (BioGRID) [PMID 33961781]; MRPL4 (BioGRID) [PMID 33961781]; MRPL40 (BioGRID) [PMID 33961781]; MRPL42 (BioGRID) [PMID 33961781]; MRPL44 (BioGRID) [PMID 33961781]; MRPL45 (BioGRID) [PMID 33961781]; MRPL47 (BioGRID) [PMID 33961781]; MRPL49 (BioGRID) [PMID 33961781]; MRPL50 (BioGRID) [PMID 33961781]; MRPL51 (BioGRID) [PMID 33961781]; MRPL55 (BioGRID) [PMID 33961781]; MRPL58 (BioGRID) [PMID 33961781]; MRPL9 (BioGRID) [PMID 33961781]; MRPS18A (BioGRID) [PMID 33961781].
RPL27A interacts with MRPS18C (BioGRID) [PMID 33961781]; MRPS30 (BioGRID) [PMID 33961781]; MRPS31 (BioGRID) [PMID 33961781]; MRPS35 (BioGRID) [PMID 33961781]; MRPS9 (BioGRID) [PMID 33961781]; MRS2 (BioGRID) [PMID 33961781]; MST1R (IntAct/BioGRID) [PMID 35384245]; MUS81 (BioGRID) [PMID 33961781]; MYC (BIND/BioGRID) [PMID 12808131, 29467282, 35013218, 36424410]; MYCN (BioGRID) [PMID 35013218]; NAA40 (BioGRID) [PMID 33916271]; NAP1L1 (BioGRID) [PMID 33961781]; NBPF1 (BioGRID) [PMID 33961781]; NCAPD3 (IntAct) [PMID 29028794]; NCAPH (BioGRID) [PMID 35271311]; NCL (BioGRID) [PMID 27049334]; NDN (BioGRID) [PMID 32529326]; NEK4 (IntAct/BioGRID) [PMID 25798074]; NEPRO (BioGRID) [PMID 26472760]; NFX1 (BioGRID) [PMID 31059266]; NLE1 (BioGRID) [PMID 37689310]; NOA1 (BioGRID) [PMID 33961781]; NOM1 (IntAct) [PMID 21576267]; NOP56 (BioGRID) [PMID 12777385]; NPM1 (IntAct/BioGRID) [PMID 26496610].
RPL27A interacts with NR2C2 (BioGRID) [PMID 30463901]; NUDCD2 (BioGRID) [PMID 32665550]; PA2G4 (IntAct) [PMID 33479117]; PABPC1 (BioGRID) [PMID 26344197]; PAFAH1B1 (BioGRID) [PMID 37689310]; PAGE4 (BioGRID) [PMID 32698014]; PAK1 (IntAct/DIP) [PMID 17389360]; PAK4 (IntAct) [PMID 29100370]; PAN2 (BioGRID) [PMID 23398456]; PANX1 (BioGRID) [PMID 34079125]; PARN (BioGRID) [PMID 33961781]; PARP1 (BioGRID) [PMID 24140708]; PCBP1 (BioGRID) [PMID 27684187]; PDZD8 (BioGRID) [PMID 35271311]; PES1 (BioGRID) [PMID 26344197]; PEX6 (IntAct/BioGRID) [PMID 21988832]; PHB1 (BioGRID) [PMID 27025967]; PIH1D1 (BioGRID) [PMID 28515276]; PINK1 (BioGRID) [PMID 31300519]; PLEKHA4 (BioGRID) [PMID 31091453]; PPIE (BioGRID) [PMID 27684187]; PPP1CC (BioGRID) [PMID 30344098]; PPP6C (BioGRID) [PMID 27684187]; PRC1 (BioGRID) [PMID 31586073]; PRKACB (IntAct/BioGRID) [PMID 21988832].
RPL27A interacts with PRKCB (IntAct/BioGRID) [PMID 31980649]; PRKCI (BioGRID) [PMID 33961781]; PRKN (BioGRID) [PMID 32929329, 35256949, 35509820]; PRKRA (BioGRID) [PMID 33961781]; PRNP (BioGRID) [PMID 36543142]; PRPF8 (BioGRID) [PMID 28515276]; PSPC1 (BioGRID) [PMID 35271311]; PTEN (BioGRID) [PMID 26561776, 31685992]; QARS1 (BioGRID) [PMID 22863883]; RAB5A (IntAct/BioGRID) [PMID 31980649]; RACK1 (IntAct/BioGRID) [PMID 22939629, 25901680, 29143818, 35271311]; RANBP3 (BioGRID) [PMID 22863883]; RANBP6 (BioGRID) [PMID 33961781]; RARA (BioGRID) [PMID 26496610]; RB1CC1 (BioGRID) [PMID 34226595]; RBAK (BioGRID) [PMID 33961781]; RBBP7 (BioGRID) [PMID 37689310]; RBM39 (BioGRID) [PMID 16051665, 28302793, 35271311]; RBM42 (BioGRID) [PMID 35271311]; RBM8A (BioGRID) [PMID 35271311]; RBX1 (BioGRID) [PMID 30349055]; RC3H1 (BioGRID) [PMID 26170170, 30209976]; RC3H2 (BioGRID) [PMID 30209976]; RCHY1 (BioGRID) [PMID 34091597]; RECQL4 (BioGRID) [PMID 29229926].
RPL27A interacts with REST (BioGRID) [PMID 27976729]; RIN3 (IntAct/BioGRID) [PMID 32552912]; RIOK1 (BioGRID) [PMID 21081503]; RIOK2 (BioGRID) [PMID 33961781]; RIOX2 (IntAct/DIP/BioGRID) [PMID 24814345, 33961781]; RNF113A (BioGRID) [PMID 35819319]; RNF2 (BioGRID) [PMID 24457600]; RNF220 (BioGRID) [PMID 33961781]; RNF4 (BioGRID) [PMID 29180619]; RPF1 (BioGRID) [PMID 33961781]; RPL10 (IntAct/BioGRID) [PMID 22939629, 26344197, 26496610]; RPL10A (IntAct/BioGRID) [PMID 25901680, 26344197, 29143818]; RPL10L (IntAct/BioGRID) [PMID 22939629, 25901680, 26344197, 29143818, 33479117]; RPL11 (IntAct/BioGRID) [PMID 22939629, 25901680, 26344197, 29143818, 33479117, 33961781 and 1 more]; RPL12 (BioGRID) [PMID 22939629, 26344197]; RPL13 (IntAct/BioGRID) [PMID 22939629, 25901680, 26344197, 29143818, 33479117, 35271311]; RPL13A (IntAct/BioGRID) [PMID 25901680, 26344197, 29143818, 33479117]; RPL14 (IntAct/BioGRID) [PMID 22939629, 25901680, 26344197, 29143818, 33479117]; RPL15 (IntAct/BioGRID) [PMID 22939629, 25901680, 26344197, 29143818, 33479117, 33961781]; RPL17 (IntAct/BioGRID) [PMID 25901680, 26344197, 29143818, 33479117]; RPL18 (IntAct/BioGRID) [PMID 22939629, 25901680, 26344197, 29143818, 33479117]; RPL18A (IntAct/BioGRID) [PMID 25901680, 26344197, 29143818, 33479117]; RPL19 (IntAct/BioGRID) [PMID 22939629, 25901680, 26344197, 29143818, 33479117, 35271311]; RPL21 (IntAct/BioGRID) [PMID 25901680, 26344197, 29143818, 33479117]; RPL22 (IntAct/BioGRID) [PMID 22939629, 25901680, 26344197, 29143818, 33479117].
RPL27A interacts with RPL23 (IntAct/BioGRID) [PMID 25901680, 26344197, 29143818]; RPL23A (IntAct/BioGRID) [PMID 22939629, 25901680, 26344197, 29143818, 33479117]; RPL24 (IntAct/BioGRID) [PMID 22939629, 25901680, 26344197, 29143818, 33479117]; RPL26 (IntAct) [PMID 25901680, 29143818, 33479117]; RPL26L1 (BioGRID) [PMID 26344197, 33961781]; RPL27 (IntAct/BioGRID) [PMID 25901680, 26344197, 29143818, 33479117]; RPL28 (IntAct) [PMID 25901680, 29143818, 33479117]; RPL29 (IntAct) [PMID 25901680, 29143818, 33479117]; RPL3 (IntAct/BioGRID) [PMID 22939629, 25901680, 26344197, 29143818, 33479117]; RPL30 (IntAct/BioGRID) [PMID 22939629, 25901680, 26344197, 29143818, 33479117]; RPL31 (IntAct/BioGRID) [PMID 25901680, 26344197, 29143818]; RPL32 (IntAct/BioGRID) [PMID 25901680, 26344197, 29143818, 33479117]; RPL34 (IntAct/BioGRID) [PMID 25901680, 26344197, 29143818, 33479117]; RPL35 (IntAct/BioGRID) [PMID 22939629, 25901680, 26344197, 29143818, 33479117, 33961781]; RPL35A (IntAct/BioGRID) [PMID 25901680, 26344197, 29143818, 33479117]; RPL36 (IntAct/BioGRID) [PMID 22939629, 25901680, 26344197, 29143818, 33479117, 33961781]; RPL36A (IntAct) [PMID 25901680, 29143818, 33479117]; RPL36AL (BioGRID) [PMID 26344197, 33961781]; RPL37 (IntAct) [PMID 25901680, 29143818, 33479117]; RPL37A (IntAct/BioGRID) [PMID 22939629, 25901680, 26344197, 29143818, 33479117]; RPL38 (IntAct/BioGRID) [PMID 25901680, 26344197, 29143818, 33479117]; RPL39 (IntAct) [PMID 25901680, 29143818, 33479117]; RPL3L (BioGRID) [PMID 26344197]; RPL4 (IntAct/BioGRID) [PMID 25901680, 26344197, 29143818, 33479117, 35271311]; RPL41 (IntAct) [PMID 25901680, 29143818].
RPL27A interacts with RPL5 (IntAct/BioGRID) [PMID 22939629, 25901680, 26344197, 29143818, 33479117, 35271311]; RPL6 (IntAct/BioGRID) [PMID 22939629, 25901680, 26344197, 29143818, 33479117]; RPL7 (IntAct/BioGRID) [PMID 22939629, 25901680, 26344197, 29143818, 33479117]; RPL7A (IntAct/BioGRID) [PMID 22939629, 25901680, 26344197, 29143818, 33479117]; RPL8 (IntAct/BioGRID) [PMID 22939629, 25901680, 26344197, 29143818, 33479117]; RPL9 (IntAct/BioGRID) [PMID 25901680, 26344197, 29143818, 33479117]; RPL9P7 (IntAct/BioGRID) [PMID 25901680, 26344197, 29143818, 33479117]; RPL9P8 (IntAct/BioGRID) [PMID 25901680, 26344197, 29143818, 33479117]; RPLP0 (BioGRID) [PMID 26344197, 33961781]; RPLP1 (BioGRID) [PMID 26344197]; RPLP2 (BioGRID) [PMID 26344197]; RPS10 (IntAct/BioGRID) [PMID 25901680, 26344197, 29143818]; RPS11 (IntAct/BioGRID) [PMID 25901680, 26344197, 29143818]; RPS12 (IntAct/BioGRID) [PMID 26344197, 29143818]; RPS13 (IntAct/BioGRID) [PMID 25901680, 26344197, 29143818]; RPS14 (IntAct/BioGRID) [PMID 25901680, 26344197, 29143818]; RPS15 (IntAct/BioGRID) [PMID 25901680, 26344197, 29143818]; RPS15A (IntAct/BioGRID) [PMID 25901680, 26344197, 29143818]; RPS16 (IntAct/BioGRID) [PMID 22939629, 25901680, 26344197, 29143818, 35271311]; RPS17 (IntAct) [PMID 25901680, 29143818]; RPS18 (IntAct/BioGRID) [PMID 25901680, 26344197, 29143818]; RPS19 (IntAct/BioGRID) [PMID 25901680, 26344197, 29143818]; RPS2 (IntAct/BioGRID) [PMID 22939629, 25901680, 26344197, 29143818]; RPS20 (IntAct/BioGRID) [PMID 22939629, 25901680, 26344197, 29143818]; RPS21 (IntAct) [PMID 25901680, 29143818].
RPL27A interacts with RPS23 (IntAct/BioGRID) [PMID 25901680, 26344197, 29143818]; RPS24 (IntAct) [PMID 25901680, 29143818]; RPS25 (IntAct/BioGRID) [PMID 22939629, 25901680, 26344197, 29143818]; RPS26 (IntAct/BioGRID) [PMID 25901680, 26344197, 29143818]; RPS27 (IntAct/BioGRID) [PMID 25901680, 26344197, 29143818]; RPS27A (IntAct/BioGRID) [PMID 25901680, 26344197, 29143818]; RPS27L (BioGRID) [PMID 22939629]; RPS28 (IntAct) [PMID 25901680, 29143818]; RPS29 (IntAct) [PMID 25901680, 29143818]; RPS3 (IntAct/BioGRID) [PMID 22939629, 25901680, 26344197, 29143818]; RPS3A (IntAct/BioGRID) [PMID 22939629, 25901680, 26344197, 29143818]; RPS4X (IntAct/BioGRID) [PMID 22939629, 25901680, 26344197, 29143818]; RPS5 (IntAct/BioGRID) [PMID 25901680, 26344197, 29143818]; RPS6 (IntAct/BioGRID) [PMID 22939629, 25901680, 26344197, 29143818]; RPS7 (IntAct/BioGRID) [PMID 25901680, 26344197, 29143818]; RPS8 (IntAct/BioGRID) [PMID 22939629, 25901680, 26344197, 29143818]; RPS9 (IntAct/BioGRID) [PMID 25901680, 26344197, 29143818]; RPSA (IntAct/BioGRID) [PMID 25901680, 26344197, 29143818]; RRP1B (IntAct) [PMID 20926688]; RUFY1 (BioGRID) [PMID 36282215]; SEC61B (BioGRID) [PMID 35271311]; SFN (BioGRID) [PMID 17361185]; SIAH1 (BioGRID) [PMID 25416956]; SMU1 (BioGRID) [PMID 37689310]; SNRNP70 (BioGRID) [PMID 29802200].
RPL27A interacts with SOX2 (BioGRID) [PMID 21280222]; SPDL1 (BioGRID) [PMID 30258100]; SPRTN (BioGRID) [PMID 33567341]; SRBD1 (BioGRID) [PMID 33961781]; SRP19 (BioGRID) [PMID 35271311]; SRP68 (BioGRID) [PMID 35271311]; SRP72 (BioGRID) [PMID 35271311]; SRP9 (BioGRID) [PMID 35271311]; SSB (BioGRID) [PMID 35271311]; STAU1 (BioGRID) [PMID 30948266, 36232890]; STIP1 (BioGRID) [PMID 33239621]; TAF1 (BIND) [PMID 12808131]; TFCP2 (BioGRID) [PMID 31501420]; TGFB1 (BioGRID) [PMID 27684187]; THOC5 (IntAct/BioGRID) [PMID 26496610]; TIAM1 (IntAct) [PMID 35914814]; TLE2 (BioGRID) [PMID 37689310]; TOP2A (BioGRID) [PMID 35271311]; TOP3B (BioGRID) [PMID 33961781]; TP53 (BioGRID) [PMID 32807901]; TPT1 (IntAct/BioGRID) [PMID 27607350, 35271311]; TRAF4 (BioGRID) [PMID 35895752]; TRIM14 (BioGRID) [PMID 29053956]; TRIM23 (BioGRID) [PMID 35844135]; TRIM25 (BioGRID) [PMID 29117863].
RPL27A interacts with TRIM31 (BioGRID) [PMID 34650049]; TRIM67 (BioGRID) [PMID 36215168]; TRIP4 (BioGRID) [PMID 27684187]; TRMT11 (IntAct/BioGRID) [PMID 30021884]; TRMT1L (BioGRID) [PMID 33961781]; TSPYL2 (BioGRID) [PMID 33961781]; UBA52 (IntAct/BioGRID) [PMID 25901680, 26344197, 29143818, 33479117]; UBAC2 (IntAct) [PMID 22119785]; UBB (BioGRID) [PMID 26344197]; UBC (BioGRID) [PMID 26344197]; UBE2O (BioGRID) [PMID 33961781, 36273042]; UBL4A (BioGRID) [PMID 23246001]; UBQLN2 (BioGRID) [PMID 30442662]; UFL1 (BioGRID) [PMID 32807901]; UIMC1 (BioGRID) [PMID 33961781]; USP14 (BioGRID) [PMID 30425250]; USP48 (BioGRID) [PMID 36607699]; VCAM1 (IntAct/BioGRID) [PMID 19738201, 22623428]; VCP (BioGRID) [PMID 35562734]; VRK1 (BioGRID) [PMID 28927264]; WDR3 (BioGRID) [PMID 33961781]; WDR36 (BioGRID) [PMID 33961781]; WDR5 (BioGRID) [PMID 33022573]; WWP2 (BioGRID) [PMID 31048545]; YAP1 (BioGRID) [PMID 31501420].
RPL27A interacts with ZBTB1 (BioGRID) [PMID 24657165]; ZC3H18 (IntAct/BioGRID) [PMID 29298432]; ZNF100 (BioGRID) [PMID 33961781]; ZNF253 (BioGRID) [PMID 33961781]; ZNF273 (BioGRID) [PMID 33961781]; ZNF320 (BioGRID) [PMID 33961781]; ZNF346 (BioGRID) [PMID 33961781]; ZNF430 (BioGRID) [PMID 33961781]; ZNF431 (BioGRID) [PMID 33961781]; ZNF48 (BioGRID) [PMID 33961781]; ZNF492 (BioGRID) [PMID 33961781]; ZNF493 (BioGRID) [PMID 33961781]; ZNF496 (BioGRID) [PMID 33961781]; ZNF526 (BioGRID) [PMID 33961781]; ZNF708 (BioGRID) [PMID 33961781]; ZNF714 (BioGRID) [PMID 33961781]; ZNF724 (BioGRID) [PMID 33961781]; ZNF746 (BioGRID) [PMID 25315684]; ZNF770 (BioGRID) [PMID 33961781]; ZNF92 (BioGRID) [PMID 33961781]; ZRANB1 (BioGRID) [PMID 35944360].
RPL27A is in a complex with ACTA2 (CORUM) [PMID 12777385]; ACTG2 (CORUM) [PMID 12777385]; BRIX1 (CORUM) [PMID 12777385]; DDX21 (CORUM) [PMID 12777385]; DHX9 (CORUM) [PMID 12777385]; EBNA1BP2 (CORUM) [PMID 12777385]; EEF1A1 (CORUM) [PMID 12777385]; EEF2 (CORUM) [PMID 12777385]; FAU (CORUM) [PMID 14681386]; FBL (CORUM) [PMID 12777385]; GNL3 (CORUM) [PMID 12777385]; H1-10 (CORUM) [PMID 12777385]; H1-3 (CORUM) [PMID 12777385]; H2BC14 (CORUM) [PMID 12777385]; HNRNPA1 (CORUM) [PMID 12777385]; HNRNPM (CORUM) [PMID 12777385]; HNRNPU (CORUM) [PMID 12777385]; IGF2BP1 (CORUM) [PMID 12777385]; ILF2 (CORUM) [PMID 12777385]; ILF3 (CORUM) [PMID 12777385]; LUC7L2 (CORUM) [PMID 12777385]; LYAR (CORUM) [PMID 12777385]; MYBBP1A (CORUM) [PMID 12777385]; NAP1L1 (CORUM) [PMID 12777385]; NCL (CORUM) [PMID 12777385].
RPL27A is in a complex with NOLC1 (CORUM) [PMID 12777385]; NOP56 (CORUM) [PMID 12777385]; NOP58 (CORUM) [PMID 12777385]; NPM1 (CORUM) [PMID 12777385]; PWP1 (CORUM) [PMID 12777385]; RBM28 (CORUM) [PMID 12777385]; RNA28S5 (IntAct) [PMID 14681455, 25901680, 26684695, 30075139, 34081545, 36517592]; RNA5-8S5 (IntAct) [PMID 14681455, 25901680, 26684695, 30075139, 34081545, 36517592]; RNA5S17 (IntAct) [PMID 14681455, 25901680, 26684695, 30075139, 34081545, 36517592]; RPL10 (IntAct/CORUM) [PMID 12777385, 14681386, 14681455, 25901680, 26684695, 30075139 and 2 more]; RPL10A (IntAct/CORUM) [PMID 12777385, 14681386, 14681455, 25901680, 26684695, 30075139 and 2 more]; RPL10L (IntAct) [PMID 14681455, 25901680, 30075139]; RPL11 (IntAct/CORUM) [PMID 12777385, 14681386, 14681455, 25901680, 26684695, 30075139 and 2 more]; RPL12 (IntAct/CORUM) [PMID 12777385, 14681386, 14681455, 25901680, 26684695, 30075139 and 2 more]; RPL13 (IntAct/CORUM) [PMID 12777385, 14681386, 14681455, 25901680, 26684695, 30075139 and 2 more]; RPL13A (IntAct/CORUM) [PMID 12777385, 14681386, 14681455, 25901680, 26684695, 30075139 and 2 more]; RPL14 (IntAct/CORUM) [PMID 12777385, 14681386, 14681455, 25901680, 26684695, 30075139 and 2 more]; RPL15 (IntAct/CORUM) [PMID 12777385, 14681386, 14681455, 25901680, 26684695, 30075139 and 2 more]; RPL17 (IntAct/CORUM) [PMID 12777385, 14681386, 14681455, 25901680, 26684695, 30075139 and 2 more]; RPL18 (IntAct/CORUM) [PMID 12777385, 14681386, 14681455, 25901680, 26684695, 30075139 and 2 more]; RPL18A (IntAct/CORUM) [PMID 12777385, 14681386, 14681455, 25901680, 26684695, 30075139 and 2 more]; RPL19 (IntAct/CORUM) [PMID 12777385, 14681386, 14681455, 25901680, 26684695, 30075139 and 2 more]; RPL21 (IntAct/CORUM) [PMID 12777385, 14681386, 14681455, 25901680, 26684695, 30075139 and 2 more]; RPL22 (CORUM) [PMID 12777385, 14681386]; RPL23 (IntAct/CORUM) [PMID 12777385, 14681386, 14681455, 25901680, 26684695, 30075139 and 2 more].
RPL27A is in a complex with RPL23A (IntAct/CORUM) [PMID 12777385, 14681386, 14681455, 25901680, 26684695, 30075139 and 2 more]; RPL24 (IntAct/CORUM) [PMID 12777385, 14681386, 14681455, 25901680, 26684695, 30075139 and 2 more]; RPL26 (CORUM) [PMID 12777385, 14681386]; RPL27 (IntAct/CORUM) [PMID 12777385, 14681386, 14681455, 25901680, 26684695, 30075139 and 2 more]; RPL28 (IntAct/CORUM) [PMID 12777385, 14681386, 14681455, 25901680, 26684695, 30075139 and 2 more]; RPL29 (IntAct/CORUM) [PMID 12777385, 14681386, 14681455, 25901680, 26684695, 30075139 and 2 more]; RPL3 (IntAct/CORUM) [PMID 12777385, 14681386, 14681455, 25901680, 30075139]; RPL30 (IntAct/CORUM) [PMID 12777385, 14681386, 14681455, 25901680, 26684695, 30075139 and 2 more]; RPL31 (IntAct/CORUM) [PMID 12777385, 14681386, 14681455, 25901680, 26684695, 30075139 and 2 more]; RPL32 (IntAct/CORUM) [PMID 12777385, 14681386, 14681455, 25901680, 26684695, 30075139 and 2 more]; RPL34 (IntAct/CORUM) [PMID 14681386, 14681455, 25901680, 26684695, 30075139, 34081545 and 1 more]; RPL35 (IntAct/CORUM) [PMID 12777385, 14681386, 14681455, 25901680, 26684695, 30075139 and 2 more]; RPL35A (IntAct/CORUM) [PMID 12777385, 14681386, 14681455, 25901680, 26684695, 30075139 and 2 more]; RPL36 (IntAct/CORUM) [PMID 12777385, 14681386, 14681455, 25901680, 26684695, 30075139 and 2 more]; RPL36A (IntAct/CORUM) [PMID 12777385, 14681386, 14681455, 25901680, 26684695, 30075139 and 2 more]; RPL37 (IntAct/CORUM) [PMID 14681386, 14681455, 25901680, 26684695, 30075139, 34081545 and 1 more]; RPL37A (IntAct/CORUM) [PMID 12777385, 14681386, 14681455, 25901680, 26684695, 30075139 and 2 more]; RPL38 (IntAct/CORUM) [PMID 14681386, 14681455, 25901680, 26684695, 30075139, 34081545 and 1 more]; RPL39 (IntAct/CORUM) [PMID 12777385, 14681386, 14681455, 25901680, 26684695, 30075139 and 2 more]; RPL39L (IntAct) [PMID 14681455, 25901680, 30075139]; RPL3L (IntAct) [PMID 14681455, 25901680, 26684695, 30075139, 34081545, 36517592]; RPL4 (IntAct/CORUM) [PMID 12777385, 14681386, 14681455, 25901680, 26684695, 30075139 and 2 more]; RPL41 (IntAct/CORUM) [PMID 14681386, 14681455, 25901680, 26684695, 30075139, 34081545 and 1 more]; RPL5 (IntAct/CORUM) [PMID 12777385, 14681386, 14681455, 25901680, 26684695, 30075139 and 2 more]; RPL6 (IntAct/CORUM) [PMID 12777385, 14681386, 14681455, 25901680, 26684695, 30075139 and 2 more].
RPL27A is in a complex with RPL7 (IntAct/CORUM) [PMID 12777385, 14681386, 14681455, 25901680, 26684695, 30075139 and 2 more]; RPL7A (IntAct/CORUM) [PMID 12777385, 14681386, 14681455, 25901680, 26684695, 30075139 and 2 more]; RPL8 (IntAct/CORUM) [PMID 12777385, 14681386, 14681455, 25901680, 26684695, 30075139 and 2 more]; RPL9 (IntAct/CORUM) [PMID 12777385, 14681386, 14681455, 25901680, 26684695, 30075139 and 2 more]; RPL9P7 (IntAct/CORUM) [PMID 12777385, 14681386, 14681455, 25901680, 26684695, 30075139 and 2 more]; RPL9P8 (IntAct/CORUM) [PMID 12777385, 14681386, 14681455, 25901680, 26684695, 30075139 and 2 more]; RPLP0 (IntAct/CORUM) [PMID 12777385, 14681386, 14681455, 25901680, 26684695, 30075139 and 2 more]; RPLP1 (IntAct/CORUM) [PMID 12777385, 14681386, 14681455, 25901680, 26684695, 30075139 and 2 more]; RPLP2 (IntAct/CORUM) [PMID 12777385, 14681386, 14681455, 25901680, 26684695, 30075139 and 2 more]; RPS10 (CORUM) [PMID 14681386]; RPS11 (CORUM) [PMID 12777385, 14681386]; RPS12 (CORUM) [PMID 12777385, 14681386]; RPS13 (CORUM) [PMID 12777385, 14681386]; RPS14 (CORUM) [PMID 12777385, 14681386]; RPS15 (CORUM) [PMID 12777385, 14681386]; RPS15A (CORUM) [PMID 12777385, 14681386]; RPS16 (CORUM) [PMID 12777385, 14681386]; RPS17 (CORUM) [PMID 12777385, 14681386]; RPS18 (CORUM) [PMID 12777385, 14681386]; RPS19 (CORUM) [PMID 14681386]; RPS2 (CORUM) [PMID 12777385, 14681386]; RPS20 (CORUM) [PMID 14681386]; RPS21 (CORUM) [PMID 14681386]; RPS23 (CORUM) [PMID 12777385, 14681386]; RPS24 (CORUM) [PMID 12777385, 14681386].
RPL27A is in a complex with RPS25 (CORUM) [PMID 14681386]; RPS26 (CORUM) [PMID 14681386]; RPS27 (CORUM) [PMID 14681386]; RPS27A (CORUM) [PMID 14681386]; RPS28 (CORUM) [PMID 14681386]; RPS29 (CORUM) [PMID 12777385, 14681386]; RPS3 (CORUM) [PMID 14681386]; RPS3A (CORUM) [PMID 12777385, 14681386]; RPS4X (CORUM) [PMID 14681386]; RPS4Y1 (CORUM) [PMID 14681386]; RPS5 (CORUM) [PMID 14681386]; RPS6 (CORUM) [PMID 12777385, 14681386]; RPS7 (CORUM) [PMID 12777385, 14681386]; RPS8 (CORUM) [PMID 12777385, 14681386]; RPS9 (CORUM) [PMID 12777385, 14681386]; RPSA (CORUM) [PMID 14681386]; RSL1D1 (CORUM) [PMID 12777385]; SCYL2 (CORUM) [PMID 12777385]; SLC25A5 (CORUM) [PMID 12777385]; SNU13 (CORUM) [PMID 12777385]; SRP14 (CORUM) [PMID 12777385]; SRPK1 (CORUM) [PMID 12777385]; TCOF1 (CORUM) [PMID 12777385]; TOP1 (CORUM) [PMID 12777385]; TUBA1A (CORUM) [PMID 12777385].
RPL27A is in a complex with TUBB1 (CORUM) [PMID 12777385]; TUFM (CORUM) [PMID 12777385]; U2AF1 (CORUM) [PMID 12777385]; U2AF2 (CORUM) [PMID 12777385]; UBA52 (IntAct/CORUM) [PMID 14681386, 14681455, 25901680, 26684695, 30075139, 34081545 and 1 more]; YBX1 (CORUM) [PMID 12777385].